Gene set: Other disorders of eyelids
Species: Homo sapiens
Database: Enrichr library PheWeb 2019
Set type: genes mapped to variants associated with a trait
Resource: http://pheweb.sph.umich.edu/

Genes (25):
KLF14, FAR2, CEP57, CXorf66, C8orf34, TUSC1, LSAMP, MRTFA, NSD1, ARFGEF1, PCSK6, TACR1, LMAN2, DPT, NTNG1, MIR646HG, A2ML1, OTOF, TENM3, CDH13, MTHFD2L, TNMD, MTMR2, CPA6, FAM76B
